IVNS1ABP (influenza virus NS1A binding protein) (part 3 of 3)
Homo sapiens, GTRD 20.06

Method: at least one ChIP-seq meta-cluster of the factor in the promoter, -1000 to +100 bp from the transcription start site

Bound genes, continued:
PNPLA8 AL355490.2 ARF1 AC024267.6 USP39 RPS17 ENSG00000244619 FADS3 PHB1 LNCOC1 NTMT1 SYAP1 ENSG00000233246 RSF1 ACTN4 ASAH1 LOC105369167 AK7 TRAPPC12 SBF2 TCF7L2 MYO1B ENSG00000283263 ENSG00000226819 TNFRSF10D
KIF3A LOC124900372 ZFAND3-DT EMC4 ATP6V1G2 ENSG00000280160 MYC ENSG00000253582 SGTA MTOR PSMC5 TMED2 SEC22A DAGLB H2AC20 LINC02901 GLMN SDHAF3 SGMS2 TBC1D8-AS1 ZNF770 RPS6KA5 ZNF248 ETV1 DNAJB12
DICER1-AS1 AC027682.4 ENSG00000276116 SLC39A10 KCTD2 AC005224.1 PADI1 RNF43 ARFIP2 ABCF2 NUPR1 AC025766.1 VWA8-AS1 SACK1H HPCAL1 LMNB1 TXNRD2 SRSF5 RRM2 CACYBP SPRYD3 SEPTIN10 ARL13B TRIM33 SMC6
ALDH3A2 NFYB DNAJB9 CDK10 ENSG00000264668 AL451085.1 RAB4B PRICKLE2-AS3 MED19 NME3 LOC124902629 NSUN4 KTN1 TMEM184A SHARPIN ARNT ENSG00000244036 PMS1 SNCAIP MST1L SLC66A3 PDE8B NFE2L1-DT WDR33 MCL1
RIF1 PGAM5 CEBPZ FSD1L TEX38 RPL5 ENSG00000264070 ENSG00000253720 DCBLD1 ARPC1A AC027031.2 RWDD1 HSP90AB1 LNC-LBCS SLC44A1 VMP1 TNFRSF10A ACER2 ENSG00000271253 FOCAD AP1G1 NUDT17 PRPH ABHD17B CTIF
TLE4 MGRN1 HOMER2 ISCA2 AC138207.4 ATP8A1 RN7SL636P UGGT2 HOXA13 ENSG00000272438 KBTBD2 RAD51D RBM27-POU4F3 DCUN1D4 CR392039.4 ZNF746 LYRM7 TNPO1 ZNF143-AS1 SEC13 PTCD1 ENSG00000224579 SRP9 SELENOS MIRLET7IHG
NFIX CPNE1 ITPR1-DT SMO RMI1 EMC2 WDR43 PCLAF CFLAR-AS1 ENSG00000272172 AC020978.4 MIR6775 PRDX1 AL022157.1 ZBTB7A TMEM18-DT TIGD6 RNF6 GNPAT TTC28-AS1 ENSG00000258793 ENSG00000249085 HM13-IT1 REEP5 PCDHGA7
PPT2 MRM1 GABBR2 ANKRD13B MTPAP NDE1 TMEM147-AS1 SLC41A1 SUB1 ENSG00000280426 SLC12A9 CHCHD2 NT5C3B LAMA5-AS1 ABI2 KIAA1671 SUCLG2 TAGLN2 SNAI3-AS1 MIR6090 ZFR AC021188.1 CCDC25 ZNF830 AC009093.6
IRF3 DYNC1LI2 EEF2K TGFA PRKCD NUS1 RAD17 GSK3B PPIF MTCL3 AL807752.2 WNT2B VPS9D1 TMEM260 DEAF1 HSD17B11 AC103952.1 PPM1N ENSG00000266036 APIP MARK3 GLIS2 ZBTB3 DCXR DLD
RPL32P27 MAP2K2 ZBED11 MAP3K11 ITPA QTRT1 ENSG00000230091 ENSG00000280607 MSI2 ENSG00000260281 GUSBP11 IGFBP2 RELT CREG1 APOO MTLN PCED1A VGF AC087239.1 OGA PRMT2IP TMCC1-DT RNF213 SOX12 USP37
PKM RELA TMEM67 SLC25A12 FCRLB ENSG00000249738 NARS1 RHOC ENSG00000248101 MSC AL161756.1 RRBP1 SNRPF CABYR NDUFB8 NPW ZSCAN32 ETS2 COMMD6 ENSG00000234494 ENSG00000239911 GEMIN4 H2BC6 THBS1 ENSG00000271192
PSMB1 MIR3678 DNAJC3 AP1S2 FBXO42 ARL6IP4 ENSG00000262587 FBXL9P ENSG00000258539 CDK6-AS1 DDX43P3 ENSG00000256100 ZBTB38 RBL1 FAM76B SCRT1 MZT2A ADISSP ALDH3B1 TANGO6 GLT8D1 BAG5 RBM47 CCT6P1 RAMAC
SPIRE2 CNTRL HAVCR2 MIR3613 C8G TAF2 TTC9C ENSG00000215878 HEATR4 SRD5A3-AS1 APH1B STXBP5-AS1 AC022146.2 DDC-AS1 ZFP36L1 PXYLP1 CAMKMT MTHFS WTIP RASSF8-AS1 PDE5A SSBP4 ENSG00000262728 TMEM123-DT C19orf48P
AC080013.5 ENSG00000231170 RICTOR ZKSCAN2 ENSG00000258790 CES2 YWHAG SEMA4B DNAJC11 NCK1-DT PSIP1 GPR3 E2F5 SPECC1L AC074044.1 ATAD3A VPS13B-DT WWC2 TBC1D24 LTAP1 STAT6 HDGF ODR4 METTL21A ISG15
C2CD2 HMGB2 AL359397.1 FEM1B TMEM11-DT NOP9 PRRT1 RAG2 GAB1 HIPK2 SNAP47 GPBP1 NAA35 PET117 CCDC85A ZNF561 POLR2J ANO8 ENSG00000205622 SNORA74D PSENEN TTC16 PVT1 ENSG00000251583 CCDC107
DDC CIRBP CASTOR1 CTPS1 BCCIP PCBD1 KLHDC10 SH2B1 POLL GSPT1 NOL3 ITGA9 TSLIG3C UFSP1 MAPRE2 PDK1 MOCS2 SLAIN2 TMX1 LPXN SERTAD1 POMZP3 LSM2 PEX11A TMED9
FAM193B ENSG00000259657 ENSG00000267280 HEATR1 GET4 ENSG00000267059 PPP2R5B PSMD3 ENSG00000225138 SLC20A2 MACIR ENSG00000255835 SPIRE1 PIAS2 BRCA1 UBE2R2 FSTL4 RN7SL346P PEDS1-UBE2V1 ENSG00000224988 MAP3K9 ENSG00000274430 EXTL3 SLF1 CAV1
KBTBD6 PNCK RIPK2 SCLT1 WNT4 SRSF1 PNN-AS1 STYX WDR3 RNVU1-21 MKLN1-AS TMEM68 LINC02987 KRT7-AS HDHD2 ATP13A4 GIHCG FLNB HBP1 PROCA1 RSAD2 ENSG00000275674 CTCF PTK2B AL353581.1
C10orf143 ENSG00000242337 RN7SKP83 RPL7 CPS1 AP005329.3 PRELID1 FBXO21 AC005920.1 GPATCH8 POLR1B TBP FALEC CASK HMGXB3 SERPINI1 LINC02846 SNX6 ENSG00000248807 IRGQ TTLL1 PTGS2 PTAR1 BLOC1S3 TLCD5
NGLY1 CEP135 MTFR1 HSCB EMC3 CUTC ASB16 ZFP91 TMSB4XP4 TOMM70 PHYKPL ENSG00000234695 SRF MTO1 PCCA OSBPL9 ABCB9 RSRP1 ZKSCAN8 FIS1 MRPS9 ADRA2A ENSG00000273345 ENSG00000227959 PKDCC
RNF223 GGCT GALE MALT1 AC097372.1 ZMIZ1 PXN-AS1 ENSG00000253695 SCG5 GOLGA7 PAIP2B BUB1B HTRA1 CCDC61 EXO1 BCL2L12 FBXL2 NOL4L RHOB DBP RAB34 DSE AFF1 CASP3 SURF1
XPA GMPPA SLC28A2-AS1 ENSG00000263020 RNPEP H2AZ2 CENPC ENSG00000283563 FAT1 AC011498.1 ANKAR TPI1 TTC7A CFAP20 SIL1 FHL1P1 COXFA4 SNX30 EIF4A3 EPM2A-DT TRMT1L BICD1-AS1 ENSG00000256843 COMT SELENOM
LRCH4 MIR4521 LSR MED13 CDON IFT46 ENSG00000266824 EXOC2 GABRA5 UBP1 DHX32 KLC1 MIR6853 DDX21 MCM8 CCN1 DDX19A-DT NR3C1 CCDC167 GTF2H4 TBC1D5 ENSG00000245112 FAM91A1 AL137798.1 CYTH3
AC016526.4 COL4A1 MSL3P1 AC022201.2 SPIN2B TMEM230 TRPM7 C3 SLC25A11 PTPN12 SSR2 ADGRE5 B2M AL359232.1 USP38-DT SBNO2 CCDC66 GALK1 EP300 ERCC6L2 TSG101 RNF11 LRRC41 HCG22 CMPK2
GID4 ENSG00000279601 NOP58 PLEKHA5 NSD1 TBCCD1 UBE2J1 SOX9 ELL2 STMP1 LINC03126 GPRC5A TRIB1 HNRNPK STOX2 FRAT2 AC016831.1 STXBP5 ENSG00000224032 SMC3 MCEE ZNF461 ENSG00000246889 YEATS4 FMO5
KLRG1 ZBTB26 EIF1 PSMD9 PRKAR2A-AS1 POLR1C LIFR SNAPC4 TNFRSF21 ENOX2 ADCK5 HLA-DMA FBXO34 MAP2K4 ZNF497 AP5M1 PELO FOXN3 STEAP2-AS1 CSRP2 CYP27C1 ZFC3H1 FLRT2 EFR3B ZNF672
SRP14-DT LIN37 ENSG00000258017 CD2AP MICB HSF1 PRKAR1A SPTAN1 CEPT1 MAX SCAANT1 SUMF2 RNF217-AS1 ZNF213-AS1 NSG2 SYDE2 TRAPPC14 AC004854.2 IDH3A AEBP2 PIM3 LOC100996437 CSE1L-DT TFIP11-DT ENSG00000275559
NR2F2 CFAP54 ZNF692-DT VPS25 TUT7 FDPS HROB SMIM26 NINJ2-AS1 ENSG00000278708 GAB2 ZNF800 SNRPB PHF10 HSPA6 ENSG00000225727 MMADHC DNASE1L1 CMC2 ANKRD23 DRC2 ABRAXAS1 SLC9A3-OT1 ANKRD10 DAAM1
CXXC5 WDR13 RPS28 PEBP4 LINC03011 IPO4 LOC105378482 MTX1 TKT EPB41L4B KRT8 CHD2 CFAP69 WDR59 TTPAL GABBR1 LINC01399 RASGEF1C DVL2 GXYLT2 ENSG00000225975 MSMO1 PIAS3 ENSG00000272822 NFKBIZ
BMP5 HERPUD1 AC008738.1 FAM161B HMGA2 MORC4 SDCBP2 SLC22A4 EPHA5-AS1 SLC1A1 ENSG00000206417 CTNNA1 TMEM186 TBC1D9 LDAF1 PPM1B ENSG00000274874 PTPN23 ATMIN OMA1 UBAC1 TP53I3 EOLA2-DT ALCAM EIF2S1
WEE1 PDCD4 DST GBA1LP ENSG00000237854 NRBP2 PPP6C LINC00472 ZBTB35 RBPJ PSMA5 ENSG00000226659 RPAIN CREG2 AKR1B15 BCL2L2 PGAP4 MAP4K1 ARHGEF37 PSMA6 UFM1 CD8A HAX1 CYREN ZC3H3
IL18R1 DCAF6 NDST1 DGKD IDH2 ENSG00000259349 MPV17L2 HNRNPU AC053503.5 VDAC1 TWF1 ENSG00000259685 KMT5C RNF130 BZW2 KAZALD1 PDPK1 KCNIP2-AS1 C19orf25 NAB1 ZNF566-AS1 RAB26 LINC02980 KITLG NF1
AC092944.1 RPS15A GPR63 CDK7 BTAF1 TYMS ASB7 HJV PRPF38A YTHDC1 HSPA14 MIB1 RBM42 CDKN1B FBXW5 TFAP4 ZNF674 OSGEP ASTN2 LAMTOR2 PEX10 HNRNPH3 TMED10 IPMK RHBDD3
METTL15 MTMR2 CATSPERQ ACADVL MAF1 EML6 MBNL1 LINC01503 TUBB8P1 MEGF8 ENSG00000258999 ZNF84 MAP2K1 ENSG00000178836 RPS27A ULK4 EIF2AK4 ENSG00000272921 TCF7L1 AC068418.1 DKC1 CDC42EP1 ENSG00000267858 PDLIM5 RDH10
DENND4B ING2 ENSG00000257433 CDH24 RF02164 TPGS2 PSD4 EXOC3L4 CFLAR ECD ZNF48 STAT4-AS1 KLHDC4 CNTD1 LOC124903031 LZIC STK11 FAM107B MIR933 ILF3 FAM111A RNU6-929P STAG1-DT MASTL FAM216A
SNORA7A PIK3CA-DT NAALADL2 CFAP97 METTL6 THUMPD3 CSGALNACT1 CDK17 KLF4 STRBP CCDC6 SPEF2 HPGD ENSG00000258457 QRICH1 AC108693.2 ENSG00000261242 TMEM45A PAM BARD1 RAB35-AS1 SNORA10 AC022916.1 UBTD1 GATAD2A
THSD1 MYEOV ATP5MC2 NEURL1B BLOC1S6 CD63 DDX27 PREB PEG10 ENSG00000234233 FOXA1 ENSG00000226419 VIRMA GMCL1 TMEM219 MIR5696 TBX20 MCRIP1 KDM7A-DT MBP AL158152.2 TUBGCP2 ENSG00000255507 SNRNP25 TMEM11
PYCR3 POPDC3 ENSG00000223797 ENSG00000241211 MTG2 TERF2 SIAH2 RFX2-AS1 KIF5A ENSG00000250666 ATP6V0E1 RAB6A PAK4 MAP3K14 AP1S3 CAPS2 CCDC90B ENSG00000233797 PFKP LIPA INTS4 ZHX2 DMGDH ZC3H7A LINC01348
RBBP6 ATXN7L3 NQO2 SEC16A RNMT SYNE1 NOG MCM8-AS1 FGGY PRANCR KIF1B BRMS1 MIR6068 SNORD46 PHLDA1-AS1 LAMA5 PPTC7 PHOSPHO1 LRRC8C PREPL COMMD5 PLAUR FUBP3 DCDC2 ENSG00000258285
RPL3L TMED3 EDARADD SNTB2 TMEM254 OSBPL6 SCAND3-AS1 CDC25C GNA13 HMGN2 ADAM11 ARHGEF26 DPF1 AP3D1 ADAP1 ZZZ3 HIF1A-AS3 RPL28 TMEM209 MZT1 NEAT1 MRPL9 ATXN2 C17orf75 ANO3
MLXIPL MRPL17 ZCCHC7 ENSG00000260608 ENSG00000236021 ADGRG1 FICD FAM174B ENSG00000260714 GBX2 ENSG00000170919 ENSG00000283208 TFE3 SHMT1 AC004839.2 HHAT GALT NECAB3 FAM174A-DT CDC20 KCNF1 ARF5 CYRIB PPEF1 ENSG00000271949
TRAF7 LINC00540 ZFAS1 ANAPC13 PSMG3 MT2A RANGAP1 RGS14 GLOD4 ASAP1 URGCP KRT18 SMG9 GNA12 ALDH3A1 GPNMB AC020910.5 USP3-AS1 PGLS-DT ELANE ENSG00000279048 AC117383.1 ZBTB45 CHGB SYNJ1
TMEM106B RIOK3 AL031710.2 FBXO22 VIM CGN AL138762.1 FGD5-AS1 ATP2B1 FOXA3 IRAK4 ALKBH3 CBX3 ENSG00000254988 MAP2K3 USP15 RSU1 ASCC1 SAR1B RAB24 MAP3K3 OTUD1 ARRB2 TSLIG3B COPB2-DT
MRPS6 ROPN1L HDGFL2 MRPL1 ZNF385C ENSG00000272994 TASOR2 DDX23 SBDS RNF13 TEAD4 FGL1 Z97653.1 ZNF18 DRC3 RAB3GAP2 TIMM29 CYB5B NUP98 ASB16-AS1 LOC100287148 JOSD2 PRADC1 ARK2N ENSG00000266959
DAB1 FBXO11 HECW1 AC091062.1 RTL8C COQ9 LRRC8A AC016876.3 ENSG00000111780 PTPN2 PPM1D STC2 ROBO1 WDR5B-DT ARHGEF17-AS1 C8orf33 POLR2B FBN2 RPRD1B SKA2 CREB3 NFKB2 DEF8 PHF20L1 FRG1HP
ZFX ENSG00000271714 NOS1AP ENSG00000253633 EPC1-AS1 ELOA GATA6 HEXIM2 RAB30-DT NOC4L PBLD ZHX1 EFHB DUX4L18 APPL2 ARSK SHC4 CHP1 ZNF140 TSLIG2 FBXO38 FLOT2 MAFA ENSG00000226330 ANXA5
C4orf33 ENSG00000198106 RNU4-63P SECISBP2 AP001160.2 KIFAP3 TMCC2 PPIB KIF23-AS1 KCTD3 LBR CYP4F11 SPATA20 ATL1 HEBP1 RN7SL774P AP003064.2 FBXO45 ACVR1 NEK8 NFATC2 ERN1 ENSG00000280022 SUGT1 LOC105372480
RPL14 FKTN KRT18P34 ANKRD19P ORC2 LINC01703 THRAP3 FXYD5 HSD17B4 BATF3 ACBD5 SPAG1 TARS1 AL645608.7 SACK1G DICER1 SNORA9 ENSG00000255292 UBXN4 NOLC1 RPL18AP5 VTI1B CD24 PRRG2 MSC-AS1
ENSG00000140650 AP001972.4 TARBP2 NR4A2 TRAK1 PDAP1 JHY UNC13D KANSL3 SNORD24 AL023806.1 SAMD8 ERCC6L KIF1C RAP2B ENSG00000264148 MIR449C ENSG00000250778 PDGFD EPS15-AS1 RPL30 NIPAL1 RPL31 SPOPL CIT
TPM1 PPP2R3B TZMP1 INTS6 SNX13 PIGV SEPTIN7P1 PKD2 SPTLC1 TINAGL1 TRAM1 SLC45A4 CRYZ FERMT2 CSAD MYL6 FZD7 SRFBP1 SLC60A2-DT CAMK2D GLCCI1 ERP29 RPL39 ENSG00000268797 NTNG2
MPLKIP BAZ2A NREP ZNF286A SUPT20H ENSG00000229582 ZMYND15 WDR4 LOC100505942 LBH GGPS1 SUPT16H TAFA5 HMGN5 GTPBP3 EREG ABHD14A-ACY1 ENSG00000272081 AC104472.1 STX1B SUGT1P1 TMEM134 RN7SL353P ABHD5 MCM3AP
ENSG00000279329 LRBA DAPK3 GPANK1 NOP56 PIGO-AS1 ZC3H4 NXT1 NFYA SLC27A5 ZNF146 SUMO2 TM4SF1 TUBB GLP2R MTMR9LP ZNF775 HPS6 HCP5 PPP1R15A ENSG00000255439 MOCS2-DT SYNGR4 ENSG00000228816 AC090527.3
ENOSF1 AC093512.1 EXTL3-AS1 ENSG00000176700 SIRT5 SKIL HSPA12A TRAPPC8 EXOSC4 LARS1 COX15 HSD11B1L ARL2BP ZSCAN25 THBD GATA6-AS1 SARS2 ILKAP AL023803.3 RASGRP3 AP000864.1 C12orf57 HIPK1 BAD DUSP4
SNHG8 COIL LOC124904795 SNRPE MCM4 AC040914.1 KIFC1 ZNF263 TOMM22 KAT2B SLC6A15 MTURN EXOSC5 TADA3 SNRNP200 TIAM1 COG1 S100A11 ENSG00000224251 BDNF ENSG00000279879 NEK2-DT CKAP2L RUFY1 PRR5
DOCK7 GRWD1 CIC ITGBL1 SPECC1L-ADORA2A CCDC80 CHTOP PGGT1B PHLDA1 GPR137C SHBG FADS2 BRD3OS SNX17 ARHGAP23 SAFB VTN MAP3K1 AC106791.2 PPME1 RNA5SP448 QRSL1 PDXK TLE3 NAA80
PRUNE1 NSUN5 DUS1L MYL6B WDR87 EFHC1 ENSG00000227036 PML KLRK1 SMIM29-AS1 USP30 PTPRH BNIP2 PPFIA3 OXNAD1 BFSP1 SATB2-AS1 PHF21B DEPDC4 ENSG00000283580 ALKBH6 AC026124.2 POM121C SRRM1 HSBP1
GGNBP2 PEX3 PSMA7 KIF21A ENSG00000248925 AC016877.3 CBX1 NAPEPLD RNF149 RPL9 DDB2 STOML1 TGIF1 MIR1302-3 BMPER ENSG00000112541 LINC01152 EAF1 NAT8 ABHD14B COL19A1 GULP1 RIMKLB SMIM12 OVOL2
ENSG00000004866 LINC01635 VCAN ENSG00000250622 C15orf40 DNAAF19 ESPL1 LINC01115 SPC25 OTUD5 ADGRA3 SF3B6 MIR1538 ENOPH1 CERT1 ENSG00000186301 GORAB SAT1-DT PRKDC PEDS1 STEAP2 ANG NIPAL3 SLC6A6 ENSG00000270775
CEP57 CKAP5 PDE4D-AS1 OXSM AC074212.1 LRRC75A PLEKHN1 GFUS ENSG00000278993 DDX19B DNAJC19 TRAPPC2 RANBP2 ALG3 PGS1 THOC2 ENSG00000261886 SHLD1 DNAJA3 ELP5 ENSG00000168852 CCN5 ENSG00000214900 SNORD70 ENSG00000249572
RIPOR3-AS1 HAS2-AS1 MPHOSPH10 ENSG00000267334 BCL7A LIMA1 PELO-AS1 CFAP298-TCP10L ENSG00000273184 PPP2CA ENSG00000254670 HEATR3 STRN TNFAIP3 DYNC1LI2-DT ANKRD9 MYBBP1A GUCY2D WSB2 DHRS13 MCCC1 ZSCAN9 NTRK3 SSH2 WWC3
KRAS TCAP SPRY2 ENSG00000268107 POC5 ITPR3 ENSG00000261423 IRS1 ENSG00000251032 LINC02236 CLIP1 CDKN2AIP CISD3 CEACAM7 VTRNA1-3 NAA38 NPR3 C8orf82 ZNF687 WDR62 RPS11 CHSY1 VRTN H2AC9P ENSG00000260493
ENSG00000260778 ITGB8 PRMT5-DT PCED1B ARHGEF17 CNTNAP2 SCYL2 KPNA7 EMG1-1 PFKP-DT ARG2 AOPEP THOC6 ATRAID PPID PPCS ERLIN2 TRIM59 ATOSA HMGB1P49 ZNF621 SDHA MYBL1 SYCE1L TYW3
ENSG00000228393 POLR3C MRPL51 BAIAP2 MICA QTRT2 DNAJA2-DT ADPRS GTF3C1 IQCK ZFYVE16 FAM111A-DT TEX14 ZNF668 PRKCA AC073389.1 PBX3 CBX4 ENSG00000253390 LRP12 ZNF84-DT SLC7A7 ARHGAP21 HNRNPA0 BLOC1S1
ZNF527 KANK2 ANTKMT PLEKHA3 TMED7 SLCO5A1-AS1 RNASEH1 MAML3 ZNF697 STT3A-AS1 CDH13-AS2 KAT2A HMGB3 ZNF250 PAIP2 NUDT9 UBE2E3 ATAD2 RN7SKP152 DNAAF10 MAPDA S100A3 HOOK2 COX20 DNAH7
DNAJB3 FBXO8 HSPA13 PRKAA1 CDKN1A CACHD1 ENSG00000225302 ENSG00000273654 EIF2AK2 SH3BP5L AC008735.1 ENSG00000269145 NPC2 ENSG00000278987 CFAP20DC NIT1 KLHDC2 AL162497.1 CRISPLD1 GLYR1 ABCD3 CHMP3 ENSG00000270419 FAF1 BEND6
PPIH SNX24 ZNF713 NUDT2 PEX6 ENSG00000159239 LRRC37A5P HIVEP1 AKR1D1 POGZ SMAD3 CRELD1 BRI3 SLC15A4 CFAP73 ACTN1 BCDIN3D KDM2A AXIN2 ENSG00000215464 DMWD MIDEAS-AS1 WRNIP1 RBM25 PSMB10
VWA7 CNIH4 RHOF SNHG5 ZMYM5 SEPTIN8 STAU1 TENM4 DEPDC1B PNP RTF2 EHD1 RTN4 AC015871.4 ZSCAN22 TRMO UBE2Q2P1 LMNA CATSPERD ZNF791 MBD1 TMEM105 CDC23 DUS2 PRORP
MCFD2 AC010997.3 LINC01336 DYRK1A TLL1 TDRKH-AS1 SIGMAR1 MBTPS2 BX539320.1 PTPRD AC084018.2 CDK16 AL118558.3 USP45 ZNF655 TSGA10 EBF4 CCDC40 ENSG00000271991 ENSG00000197182 PDP2 RNF144B NXNL2 ENSG00000255104 EVPL
MLF2 ENSG00000279590 AC022167.2 RHOBTB1 TRUB1 ITGAV FARP1 INHBA SUGT1P3 CITED1 SNX14 AIG1 LINC01229 DHDDS CABP1-DT PARP2 ENSG00000260000 VPS26C ATP6V1B2 PSD3 ETV5 WASL CLEC9A RAB35 MAPKAPK5-AS1
CREB1 GGA3 LRRC40 VRK2 SUMO2P19 HYLS1 ATP8B1-AS1 GABRB3 MAPT SPP1 ZNF276 EXTL2 SUOX ARHGAP19 SLC16A6 OTUD4 PGAM1 KDM8 EARS2 AC110285.6 CA11 TUBG2 TNFAIP1 ZNF644 RAD52
MRRF RABGGTA ZIC2 OCEL1 CNOT1 CLDN1 ENSG00000226386 CDK8 HDHD3 NRAV BOD1 AC008440.3 PTPRA RRAGA FLVCR1-DT MIR99B RTEL1 SEPTIN2 RHOBTB2 CSRP1 MANEA-DT MAP7 NMT1 METTL16 ITPRIPL2
PTP4A2 JPT2 PTGES2-DT AGAP2-AS1 ENSG00000237753 BAZ1B COX16 ENSG00000276528 GOLGA1 SIKE1 CEP63 MIR3913-1 GPN3 ZNF232 ENSG00000200084 AGK DDX60L MTAP FAM110A AC010761.2 TCFL5 RRM2B FEM1C ENSG00000248121 LONP2
TLK2 KDM2B LURAP1L ALKBH5 FASTKD3 AIDA BPHL CLTA MED14 EIF5B CTNND2 CSNK1A1 MAFG NDUFV3 NEK5 GCNT2 C5orf34 LRIG3 HSDL2 POLR3E LGR4-AS1 STT3A LOC105370103 FXYD2 SLC22A3
EEF1A1P23 COPS8-DT PACC1 YKT6 SHLD2 NONO NPEPPSP1 ENSG00000247199 C2orf15 MIR7845 CEACAM1 UNC50 CHDH BCL7B ENSG00000273596 AC139530.1 SPATA7 PTBP3 INTS12 ZSCAN2 RCCD1 SMC5 AC023669.1 METTL25B IL1R2
CD320 BMP2K-DT ENSG00000225981 KIFC2 ENSG00000259943 DTWD2 KTN1-AS1 MICAL2 ITSN2 THBS3-AS1 RASSF1 AVEN AP003068.1 WNK1 ENSG00000259687 AK5 AC084082.1 GEN1 SEC14L5 SLIRP-OT1 ZNF496 ADPGK C5orf24 SRCAP FEM1A
AC123595.2 HOMER1 RAD51C PCGF1 MARS1 MIR762 RPL32 TRIM7 GNG12 CTDSP1 CLCC1 AKR1C3 HNRNPD ZNF589 ENSG00000268858 GEMIN8 PLXNB2 PLAGL2 SNORA63 CIB1 SNORD118 AIMP1 ZC3H10 BEND7 SF3B1
LINC01149 GNL3 ZNF254 ENSG00000260213 VAMP1 LIX1L-AS1 SKP2 SLC39A13 RAP1GDS1 AC079760.1 SF3B3 CCT7 MFGE8 EEF1A2 AGAP1 RBMS1 TMEM87A ENSG00000283549 LSM1 AL353708.1 WDR36 TRIM23 RFK ENSG00000261717 MAPK14
ZNF79 MPPE1 EML2-AS1 TSC22D1-AS1 MIOS PURB AC134349.1 TRAPPC11 OCIAD2 NCOA7 GNE DECR1 PTPN4 XRCC6 KRT8P12 ENSG00000271666 C9orf163 MIR4638 DCAF11 ENSG00000197536 NFE2 ENSG00000270344 IER2 ACLY TFIP11
PEX1 PARVA TSC2 MPV17 NAA50 ATP5MK NOAZFP SESN2 CYTH4 EMSY-DT SUCLA2 ENSG00000267140 P2RY1 PLPP5 SFRP4 PPP4R3B-DT AFG3L2 NACC2 ENSG00000258658 TCF12 ENTPD7 PRXL2C EIF4G2 PER2 AIMP2
RNA5SP21 AREG LRRFIP2 ENSG00000228624 ENSG00000267582 GRB14 GFI1B STX12 CARS2 AC026191.1 ENSG00000264538 POLG2 PDE3B ENSG00000255330 HECTD2 PNMA1 NDUFA3 CLIC1 ST8SIA6 FERRY3 TASP1 ATP8B1 NUP42 PLCH1 Metazoa_SRP
EPB41L2 C19orf53 CDCA3 RNGTT SERPINB1 WDR24 PHF3 MPG MAPK10 POM121 DKK3 CMTM4 MEIS1 EIF4A1 TRAF3 SLC25A22 STAM-DT ATOH8 PTRHD1 IDH1 RARG SAP30 ENSG00000251508 FBXO4 NBR2
ENSG00000141979 ATP8B4 PLOD2 PDE4D ALKBH2 KIAA0930 MACF1 NAT9 HSPB8 PFKM PIK3C2B ENSG00000105793 PRKD2 BX284668.6 ENSG00000267598 RALGAPB NUP43 ENSG00000227946 TEN1-CDK3 AC120024.1 EIF1AX ACTA2 NCK1 KCNV1 PIGL
ENSG00000244879 AP001412.1 ENSG00000236153 ATP5PO IGFBP6 TMEM107 RAP1B RBM15B CASC3 CERS6 RAD18 USP3 ESCO1 HIF1A ENSG00000232848 CEP43 LOC102724135 DCP1A HAGH TMEM263-DT ADAT2 CDC42 G6PD CFAP68 OAZ2
ZNF236 THBS3 PRDX6 PKD1L2 ENSG00000254223 CHST3 TRAPPC1 FBXO48 MIR646 FLVCR1 SON CEP95 TICRR CPSF2 CIAPIN1 HRH1 ENSG00000255508 AC087623.3 GABPA ZGPAT ADGRA2 ZNF367 NOP53 MTFMT ENSG00000275646
MED13L PTOV1 MTMR9 MISFA TTC17 CLDN23 NEXN DHCR24 ENSG00000215440 NRG4 ZFHX3-AS1 SEC11A FITM2 NANS NOXA1 DMTN RNF31 CNOT2 ALDH1A3 ARHGAP5 USP40 EBAG9 HDAC5 ENSG00000254860 ENSG00000240790
FPGT VPS37A SLC66A2 L2HGDH GATM MIR3180-4 RBFOX2 BROX LRRC20 CNOT9 ZNF629 SMARCD1 ACACA ATP6V0E2 ENSG00000261427 F8 AC007950.2 ZNF711 PRR15 LOC101928093 CFAP99 LYZL6 VPS13A VAPA ARRDC3
ZBBX ENSG00000224505 COA1 UBE2Q1 TTC23 PITX1 TENT4A TESC FBXL13 MYCBP E2F3 TAX1BP1 EHMT2 CCDC28A-AS1 SFN CRLS1 NDC1 LINC02851 TOB1-AS1 SCMH1 HMGCS1 NDUFAF4 MAP3K15 CMPK1 CDKL1
DTD1 SVIP CDH23 POTEA ACTR3 ENSG00000267422 TBC1D20 VPS51 VAC14 AQP4-AS1 CD276 TGFBI MARCHF10 ENSG00000264772 TMSB4X ENSG00000231920 NADK2 ENSG00000273155 DYNLT3 USP14 LENG8-AS1 CDC7 RAB3IL1 ZNF774 MED18
SLC25A5 SLC12A2 UQCC3 PTHLH LSM12 PRKRIP1 LAMTOR5 MAFTRR CA2 BTG2-DT GPR108 PNRC1-DT ENSG00000254363 OAT CTNNB1 EDN1 AJ003147.2 SSU72-AS1 JKAMP ARPC4 NGRN NR6A1 STX11 NUFIP2 CD99L2
WAPL-DT COG4 LINC01778 LOC105371062 BBC3 MIR22HG FGFR1 PAFAH1B3 AL691403.2 DNAJB2 BCAR1 TRAK2 SEC61G-DT GDF9 BTF3L4 TRMT61A NR1H2 NR2C2 CLK2 CNTNAP3C SELENOF PALM NFKBIE MTARC1 ESAM-AS1
ABCE1 KIRREL3 ESYT2 WDR35-DT ALG10B RAB11FIP3 SLC50A1 TAF9 METRN LOC101927702 STPG3-AS1 CYB5D1 RN7SKP175 AKAP1 DHX29 KCTD11 ENSG00000253552 PIK3CD-AS2 RABL3 RPS19BP1 ACTL6A TRIM37 TBC1D31 SARAF APBB2
PLAU GTF3C6 CNIH1 RALBP1 HEATR5A-DT IKBKG PCIF1 C1orf159 ENSG00000139323 RHOH STK36 DMTF1-AS1 PMVK MTX3 PHYH ZNF362 MAPK1IP1L ERCC8 TBL1X MSRB3 TCEA2 PCLO PHOSPHO2 EFNA3 CCDC9
ENSG00000214369 ENSG00000237021 WBP4 CDIPTOSP TNFRSF10C NDOR1 ENSG00000250061 ENSG00000279886 SSR4 PNPO EWSR1 GAD1 ENSG00000258311 THAP5 ID4 RNF103-CHMP3 CDC27 RNFT2 TPM3 EXOSC3 LTBP3 HCG20 AL365356.4 LINC02453 AL357314.1
MEF2A ENSG00000216775 COPS4 THUMPD3-AS1 DIO2-AS1 FANCM PRRT3-AS1 HACD3 FBXW11 RPL10A ENSG00000263809 PUS1 MIR3681HG SLC35B1 USP5 RBM12 DRAM1 ENSG00000259498 PSME3IP1 AL031665.2 RPS19 CPEB2 TPCN1 TNS2 ENSG00000234509
PIK3CA HNRNPH1 PTPN6 AL034548.1 TWSG1 CPNE8 ADK HIBCH SNORD15A C6orf62 PARGP1 ENSG00000257718 AC131212.1 ESAM LRRC24 ZNF227 SS18 AL512380.2 ENC1 SOCS3 TMEM127 SNHG31 ENSG00000229498 MED4 FTSJ1
KATNIP ENSG00000236200 CARD10 VCPIP1 RFC2 EME1 CASTOR3P STK3 RABEPK GMEB2 EME2 WHAMM EIF4H ERRFI1 ENSG00000239523 SUN1 MCM7 SNX5 NUP153 FAM222B AC012508.2 MINCR VCPKMT AFF4-DT RMND5A
ENSG00000257341 CLBA1 STAM2 AP003306.2 VSIG10L TMEM229A AL354811.1 CCT2 TMEM263 ENSG00000259066 ZNF341-AS1 SERINC5 ENSG00000232098 RNU1-5P AC129492.2 ITGA6 CDC42EP3 SOWAHD TMEM120B GLRX3 ARHGAP4 TEX9 TSR2 ANKRD29 HGSNAT
ENSG00000215156 ENSG00000229931 ENSG00000233203 OXA1L-DT MPDU1 WNT11 NOTUM NINL FASTK GLUD1P2 TEP1 CCNF RHOBTB3 TIA1 MIR3912 ARHGAP10 PCNX1 AP000769.2 GNB5 RUSF1 PSMD11 CD80 BCKDHA DPF2 FOXK2
RAC3 FLOT1 FOXO1B ENSG00000178882 ACKR2 ITGB7 CDHR3 UBE2D2 CFAP52 GREB1L-DT HOXA-AS3 ENSG00000228350 PRIMPOL POLR3K CXCL8 DNAI1 DECR2 TCTA ENSG00000227110 NELFB ENSG00000273432 AC116667.1 CASKIN2 LSM14B STARD7
PATL2 MIR3199-2 CILK1 VPS16 GTPBP4 ENSG00000233547 KRT80 AFAP1 SYNPO ENSG00000273571 SMAGP ENSG00000272894 AL157400.5 IL27RA BEGAIN ROR1 RPL36AL ARFRP1 CDC42SE2 POFUT2 MARCHF6-DT SPRYD7 ZCCHC2 ESCO2 PRPSAP1
ZNF524 SETD6 ANP32E HACE1 BKGD KLHL18 CZIB-DT CCSER2 ENSG00000267530 CHD9 ENPP1 GLA RN7SL813P DBF4 RB1CC1 PRRT1B C6orf136 RN7SL472P PALLD BTBD10 TRIM16L ETFDH FAM168B MIDN AC132872.1
ZNF565 STARD3NL DBIL5P LINC01128 GPRIN3 ENSG00000267618 PPIG ZNF684 SYVN1 ENSG00000172014 CGB1 GMPS MTRES1 SP3 TLCD3A P3H3 ZNF384 TMEM151A LINC00662 OSBPL8 LINC02615 TBCB RAPH1 DCXR-DT STEEP1
PIKFYVE DUSP10 AC023310.4 THAP11 KIAA1755 MCRIP2 CDC25B GPS2 ENSG00000259843 LOC124903629 ENSG00000105889 UBE2H HELZ LMTK2 CDC42EP4 CENPS-CORT CLIC4 SLC9D1 YWHAE NR0B1 SLC19A1 AL353732.1 PDGFRL FAM24B ZHX3
RBAK-RBAKDN AHRR GDAP1 PCDH7 TYSND1 RERG ELK4 AL450344.3 PAQR9 ENSG00000272617 CANX MAGI3 Y_RNA ORAI1 SMG7-AS1 SLC33A1 NPLOC4 FURIN MSL2 LYSMD1 ENSG00000228917 MIR3936HG HAVCR1 TM2D2 CCDC92
ARPC2 ANKRD54 FAM120A SLC35B2 MIR5087 AL031432.3 NDUFA10 KLHL42 CLN8 KRIT1 MIR3124 SNHG26 NUP107 USHBP1 GOLT1A RNU2-2 PAXBP1 SEPSECS POLR2K RANBP10 EML1 AC055811.3 LMCD1 PPARGC1A DSP
SPHK1 MOB1A HOXB3 CP IDH3B RHBDD1 ENSG00000260475 CYSTM1 NR2F1-AS1 AL442128.2 MTHFD2L FAM131B METTL8 ENSG00000227540 GOPC XBP1 AL359878.1 NMT2 RRP9 TRIM55 FZD1 TNFSF9 TBC1D17 STIP1 ABCA3
SLC38A12 SEMA4C CNN3 RNU4-2 AGTPBP1 SACM1L GDI2 ZNF180 ENSG00000256966 AKAP7 MED15 UPK1B AP001437.1 ZNF449 RPL23AP79 MXRA7 H2BC21 AGO3 CPEB4 BCL10 ST3GAL1 SCN1B MID1 ANKHD1 TINF2
ZNRD2 NR2C1 TPRN AC006238.1 TRAPPC6A TRDMT1 AP4S1 ENSG00000280987 ITCH BAMBI H2BC12 CD164 ENSG00000262879 ING3 AC114956.1 ZYX ZFAT AC098614.1 TPP2 SH3BP5 SZT2 GPATCH4 ATP10D PCDHAC2 ENSG00000278995
YY1 CUEDC1 ATG10 XRCC5 TTLL13 COPG1 TAPBP MFF-DT TRIM68 ENSG00000230157 UBQLN1 TOB2 BAIAP3 POLR1A RHBDF2 FARP2 MTMR4 PREP FSIP1 SOX2 LINC02069 AC026471.4 B4GALT4 FAM43A NHSL1
KMT2C AC079447.1 TCEA1 SNORD26 ARHGAP26 TULP3 TXLNG MHENCR SLIRP DNAJC5 ATP6V1G2-DDX39B USB1 SYN2 LUC7L3 LMNB1-DT FMC1 WDFY2 TOP2B TOR1AIP1 ECPAS YIF1A FGD4 TSN NPAS2 HOOK3
RBM22 GOLIM4 ARSG PPP2R1B BMS1P4-AGAP5 GPHRA POT1 RUFY2 MT-TI AC144450.1 AC008686.1 EZH2 ADGRB2 SH3BGR MIR6720 GCSHP2 ANKRD13D FHAD1 CEP350 MLST8 EEF1E1 AC017100.1 ENSG00000274605 RNU1-38P SEC23A-AS1
ENSG00000176912 UBXN8 BRPF1 PAXIP1-DT SEPTIN1 TBC1D12 DPCD SBNO1 NME2 FGFR2 ENSG00000257303 SIX4 TMEM170A SUGT1-DT SULT2B1 ENO1 TIPIN ASF1B CCNQ ENSG00000188365 DUX4L17 CELSR1 ZNF575 AC100778.3 STK17A
FKBP3 SCYL3 IARS1 CYC1 AL049780.2 AC121761.2 ROCK2 NAA30 ZNF365 CEBPG THAP2 ZSWIM4 NAA40 SNORD13 DHX38 CDNF PPP3R1 CCDC159 OXSR1 SLC35A5 POMT2 ENSG00000268750 CCDC97 EFTUD2 ATP6V1A
HEXA-AS1 MAPK6-DT APBB3 LRRC45 DIS3L2 ENSG00000255432 LOC100289230 DOCK7-DT RPS6KB1 APLF LBX2 WASHC5 RAD9B GGA2 FRMD8 ORC3 PTPN7 OVOS2P ZC2HC1A COA4 MIR31HG TOMM7 TRIM59-IFT80 SPATS2 AMDHD2
HIGD2B CENPK CKAP2 LRRC23 SLC35B3 GNG5 MRPL27 NEDD8 POU6F1 GRN ALG13 SVIL AL355001.2 GNRHR2 ATP6V1G1 CCNG1 RPL34 ENSG00000181222 ENSG00000256206 CCDC92B ABCG2 RBM27 HOMER3 LRP8 TUBA1A
MPHOSPH6 ENSG00000256566 FNBP1 ARL14EP PERP IGF2BP2 CARMIL1 BTBD7 TMEM59 RPL21P122 AC087752.3 ZBED5 UQCC6 ENSG00000255145 ENSG00000272523 ZNF398 PBX1 ENSG00000273472 AC011773.1 UMPS ABHD12 RBMS3-AS3 ENSG00000283299 ENSG00000264300 COPB2
ARPC4-TTLL3 ZDHHC5 CD109 RPUSD3 TMC8 OSGEPL1 KANSL1-AS1 NNMT DIDO1 ENSG00000228288 H2AZ1 PPP2R3C AP5S1 RARA SMAD4 R3HDM2 MCOLN1 NME4 BCHE RALGAPA1 AC008906.2 SEC61B PRMT5 SEPTIN7P2 GDPD1
HERPUD2-AS1 CASP9 ABCB6 ALPK2 GXYLT1 AKAP13 AC096677.2 MIMS1 ENSG00000120709 DELE1 ENSG00000177738 DDHD1-DT WDR25 LONP1 AC009118.2 PROCR LOC105369885 TALDO1 POU2F2 SUPT3H E4F1 GGCTP1 KRT86 LPIN2 KLC2
ANXA2R-AS1 SELENOK ATM AC117394.2 FAR1 ARSB SERBP1 ZMYND8 CRYM AF106564.1 H4C16 LCA5L PDCD2L ENSG00000256950 EIF5 ENSG00000280152 DYRK4 SLC38A4-AS1 OSER1 ACKR5 SNX3 GIPR SQLE UQCRC1 ZNF396
ENSG00000272679 PROSER3 SMG6 ENSG00000272969 SLC16A13 TPRKB MTARC2 KLF7 EIF1AD ENSG00000249773 NFKBID ENSG00000254692 SRGAP1 TDP1 KRT18P55 NPC1 AGK-DT SOX9-AS1 PHF12 SPRED1 LINC01140 KBTBD6-DT SH3KBP1 TMEM95 RSPRY1
CCDC59 ENSG00000237054 SOD2 VPS37C AC064801.1 MNT ZNF511 ENSG00000279441 ABL1 HEXA ODAD4 FRYL SREBF1 AC008622.2 TMEM87B FRMD6-AS1 PDLIM2 DDX18 SFXN2 CEP76 ABL2 MRPL48 LINC02280 GMFB SGO2
STK32C ITGB1BP1 RGS3 MOV10 LOC124901405 EGR4 HMGN3 ENSG00000264545 EIF2B3 HERC6 PIERCE1 SEPHS1 ELAC2 C1orf50 RBCK1 SFXN5 ENSG00000230866 NOA1 IFT80 CALD1 DAP-DT U2AF1L4 KAT14 S100A13 PGM1
NOTCH2NLA PRMT7 ALYREF ADIPOR2 AC013394.1 SPRTN TRAF5 CHKA MT-CYB EPHA3 AC092168.2 MORN2 ENSG00000255517 LRRN2 NRP2 TXNDC12 THBS4 AKT1 LZTS2 ENSG00000260669 AC005342.1 GATA3-AS1 ENSG00000236643 TSC22D2 USP53
TSSC4 UBA2 MIR3677 DONSON MTREX DIPK1A SLC6A8 ENSG00000254678 HOXC13 ARHGDIA ANKRD13C-DT UBTD2 RPS6 ZNRF3-AS1 TRAM2-AS1 FBXL14 ZC3H12A PDE4B NPM1 RNVU1-2A LRRC8C-DT LNP1 ATG16L2 INO80C RGS9
MFSD11 KDM1A ARHGAP31 PRKCE DBI P2RX5 AC011500.3 DMXL2 APP-DT ARL1 S100A2 DEFB121 WBP1 HARS2 KCNJ2-AS1 PFN1 FMNL1 BTBD19 DIAPH2 SAP30-DT INSIG2 COX14 ABCD4 CCNJL KMT2E
SLF2 AC009511.2 AL136295.2 MTMR12 DIS3L-AS1 ZNF587B MFF SLC41A2 HTR5A ENSG00000265451 NKTR MTUS1 CYP2R1 LRRIQ3 MARF1 RNASEH1-DT PPP1R11 TNIP1 GBX2-AS1
